Disease: Central Nervous System Embryonal Tumor, Not Otherwise Specified
Species: Homo sapiens
Database: DisGeNET, all sources
UMLS: C3887678
Class: Neoplastic Process

Score below 0.1, mostly text-mined (13):
- CDKN3 (cyclin dependent kinase inhibitor 3)
- EGFR (epidermal growth factor receptor)
- EPAS1 (endothelial PAS domain protein 1)
- HIF1A (hypoxia inducible factor 1 subunit alpha)
- MGMT (O-6-methylguanine-DNA methyltransferase)
- CD99 (CD99 molecule (Xg blood group))
- MYC (MYC proto-oncogene, bHLH transcription factor)
- MYCN (MYCN proto-oncogene, bHLH transcription factor)
- NGF (nerve growth factor)
- PDGFRA (platelet derived growth factor receptor alpha)
- SMARCB1 (SWI/SNF related BAF chromatin remodeling complex subunit B1)
- TP53 (tumor protein p53)
- ZBTB16 (zinc finger and BTB domain containing 16)
